# FIGLA (folliculogenesis specific bHLH transcription factor)

Organism: Homo sapiens
Source: ChEA3 tissue library, fibroblast
Content: genes co-expressed with the factor in samples of this tissue

Co-expressed genes (300):
RP11-338N12.1, RP11-529A4.15, RP11-275N1.3, CTD-3073N11.7, KRTAP8-3P, OR5BM1P, IGKV2OR22-3, WBP1LP11, RP11-684B2.5, IGHV3OR16-7, RP11-93B21.1, HSFY1P1, MTND1P24, ZNF114P1, RP4-552O12.1, TRBV17, OR4C15, MOB1AP2, RP11-192B18.1, VN1R28P, OR13F1, OR4L1, CPXCR1, RP4-620E11.5, RP11-326A19.2,
CATSPER4, RP11-790I12.6, OR51G2, AC106883.1, PCNPP2, RP11-747I9.1, RP3-419C19.3, OR10G4, AC008132.14, RP11-118H4.3, PTP4A1P4, OR10G9, AC226150.3, SLC25A6P6, RP11-647P12.2, SIGLEC21P, RP11-504E21.1, RP11-294C11.3, TRAV10, TUBB4BP5, OR4A2P, FAM90A18, FAM90A19, CTC-311G1.1, OR8K5,
RP1-140K8.3, OR6C1, AK4P5, RP11-536C10.21, OR7A15P, RP11-955H22.4, GAS2L1P1, RP11-583F24.4, PRSS3P3, OR5D18, AKR1D1P1, MAGEB1, VN1R36P, RP11-1217F2.21, IFNL3, RP11-170L3.7, CARTPT, OR5AC4P, SAGE3P, UGT2B29P, PIGPP4, RP11-768G3.1, AP000403.3, NDUFS5P4, RP11-468N14.5,
AC136352.1, OR51L1, CLUHP11, C1QL1P1, OR5M3, HIRAP1, OR7G2, FTHL17, RP11-1003J3.1, RP11-182E14.1, RP11-282M24.1, RP11-179G8.1, OR6C75, GLUD1P9, OR2G6, OR5BL1P, OR14C36, FTLP13, OR8A2P, AC093063.2, MTND4P5, ZNF646P1, OR1M1, FAM166AP6, ANKRD66,
RP11-589N15.1, RP11-399F4.1, RP11-334E6.4, LYZL2, RP11-380I10.3, OR4Q1P, THEMIS3P, RPL32P35, OR1I1, SLC20A1P3, APCS, RP11-50I19.1, RP11-358N4.6, NCR2, FAM47A, RP11-380D15.2, GFRA4, RP11-746P2.6, RP4-591B8.3, UBTFL1, GTF2F2P2, OR2AP1, MTND4P27, NPAP1P6, RP11-366M4.19,
KRT125P, OR6B3, RP11-402P6.2, IRF5P1, AKAP4, POTEA, ADAM2, MTND2P18, RP11-16P20.2, FAM187B2P, EI24P3, TRIM60P13, TRAV3, PPP1R2C, NPAP1P4, PAWRP1, PPIAP17, RP11-548K12.5, RP11-59D5__B.3, TPM3P3, OR52N3P, VN2R1P, RP11-692E14.1, BMP6P1, KRT18P50,
IFNA16, RP11-534P19.1, RP11-88L20.1, AC005255.6, RPS6P23, AC018880.1, PNPT1P2, RP11-501H19.2, OR10G6, NIP7P1, FMR1NB, MTND1P28, GARIN3, FABP9, SLC2A7, HDGFL1, RP11-104C4.2, TBC1D3P6, OR2T6, OR5BB1P, RP13-395E19.4, FMO10P, MTCO3P28, DNAJB8, MTND1P26,
MED15P8, OR5T3, MTND3P13, USP17L27, USP17L28, USP17L29, USP17L30, OR6C3, RP11-434H6.2, GRAMD4P2, LONRF2P2, KRTAP10-7, FAM24A, KLK15, RFPL3, AC092638.1, POM121L3P, SPO11, MARK2P13, LIPT1P1, OPN1MW3, SPATA31D4, SPATA31A6, MTND5P35, SCGN,
SPZ1, RP11-626K17.5, AGR3, OR11H2, OR13A1, ABCD1P2, FATE1, C16orf78, PASD1, OR4F7P, PABPC1P8, CCR2, OR8C1P, LA16C-60G3.6, PRAMEF34P, LYPLA1P1, RP3-477O4.5, RP11-815J4.5, TRPV5, FAM90A10, SPATA31D3, TPRX2, PUDPP3, PRR35, LCN8,
RPSAP68, SLC34A1, PRAMEF22, SLC22A12, P2RY10BP, BNIP3P41, RP11-390F10.3, HORMAD2, NXF2B, AC090954.5, RP11-457I16.4, TRIM60P15, GPR42, TMPRSS11GP, IL17A, RNF152P1, RP11-126O22.9, HSD3BP2, SLC10A2, RP11-342M1.6, FABP3P2, PHKBP2, SIGLEC12, RP11-813B8.1, OR4K15,
RP11-104H15.12, SPRR2B, CH17-118O6.4, GOLGA8EP, OR51I2, ACTL9, CTAGE16P, TCP11X2, RP11-1113C11.2, SPATA31F2P, KRT28, VN2R3P, HMGB3P12, RP11-41L14.1, OTP, RP11-187E13.3, EIF4A3P1, PRAMEF15, LACTBL1, OR2AG1, KNCN, STRCP1, RP11-746P2.3, CICP5, RP11-339F13.2,
BRS3, TSPO2, ELOA3DP, MGAM2, CRP, ITIH6, BMI1P1, RP11-314A15.3, CROCCP1, OR5BN2P, GSTA6P, FRG2HP, TLK1P1, GUCY2F, OR8V1P, RP3-431A14.4, PPP1R26P3, TMEM174, GRPEL2P3, BPIFA4P, CTD-2014B16.1, OR6C73P, KRTAP9-12P, ZNF541, CICP13
